# PHOX2B (paired like homeobox 2B)

Organism: Homo sapiens
Source: ChEA3 tissue library, urinary
Content: genes co-expressed with the factor in samples of this tissue

Co-expressed genes (300):
KCTD10P1, RPL21P109, USP17L20, AC091813.2, PEG3, RP11-577N1.2, AC005588.2, AC004945.1, NSG2, ADGRL3, RPL35AP31, RPL17P19, AC006355.3, RP11-145O15.2, RP11-183E9.2, RP11-86K22.1, FAT4, FBN2, MTND1P19, AC007559.1, MTND4LP18, MAGI2, PCDH9, ATRNL1, ACTG1P18,
NOTCH2, OR51A6P, STMN2, LRP6, ROBO2, PCDH18, QTRT1P1, RXFP2, IL1RAPL1, CHGB, TOMM22P4, RFX3, FLRT2, CARTPT, N4BP2, RPSAP37, FAT3, CDH11, ZNF730, KCNT2, ZNF354C, GTF2F2P1, PTPRG, PDS5B, HMCN1,
LRRTM3, DCHS2, PYGO1, PLXNA4, NBEA, YPEL4, CBX5, CTC-394G3.1, SEMA3D, PTPRD, QKI, MMP16, PCM1, MEIS1, ITGA9, MC2R, PIRT, ZNF627, PWWP2AP1, HEMGN, CSRNP3, OR51A8P, CASD1, MIB1, MICU3,
LRRN3, TSBP1, NRXN1, PURG, SMAD4, CNTN5, DPP10, ERBB4, AC011155.1, SPTA1, GNG2, CPED1, ADGRL2, DDX6, TCF12, ASXL3, CTC-394G3.2, CNTN4, OR9A2, DENND5B, FTH1P26, EBF1, EDNRA, CNTN1, POLR2M,
PDZRN4, RPL13AP17, ARHGAP28, SP3, STAG1, PRTG, RP11-648L3.1, SPRED1, VCAN, USP17L7, VSTM2A, VN1R76P, ADAM3B, MAP3K1, CNTN6, MEST, NBAS, KLF12, CTD-2335O3.2, ARHGAP5, ZEB2, OR52Y1P, ARHGAP36, ST6GAL2, SLC18A1,
METTL24, SP4, NAALAD2, PCDH17, RP11-170L9.1, FCF1P9, UTRN, ELOCP2, RP11-428L21.2, FSTL1, ZNF704, FMN1, LIFR, SESN3, ASTN1, RP11-101P17.14, NREP, RBMS3, CTNNA3, RP11-331H2.3, AC073109.2, RP11-231C18.3, KLHDC8A, DOK6, ZBTB10,
LRFN5, C11orf21, ZNF14, SETBP1, PPP1R9A, NPAS3, TENM4, WARS2P1, CDON, DSEL, MEIS2, RP11-126O22.4, MEF2C, FER, OR51F1, RP11-172C16.4, ARHGAP20, PDZRN3, CCR12P, IFIT1B, RP11-131K17.1, FERMT2, KCNA4, ERCC6L2, ZNF418,
HERC1, IPPKP1, TIA1, FREM1, ZNF521, ERBIN, VPS54, HBE1, EPC2, COL21A1, SLC1A2, KIDINS220, RP1-305B16.3, NEXMIF, PPP1R12A, OR9P1P, RP11-3M1.3, GEMIN8P3, ZNF148, CHGA, AFF3, GAS7, PRDM11, MAP2K4, HNRNPLL,
RP5-1170D6.1, ZNF462, RP6-60B16.1, ZNF625, CRISPLD1, TNR, VPREB1, UBE3A, ATP2B1, ADGRB3, RP11-282M16.1, MYL4, IGKV2OR2-1, SLC6A2, STRN3, COL3A1, UNC5C, SCN7A, PHOX2A, ITPR1, GAS2, AP000866.1, TBL1Y, P2RX1, POGLUT2P1,
CTB-23I7.2, FRAS1, GPR22, ZDHHC17, PTPN2P2, RP11-136G2.1, FAM76B, CSH1, ALDH1A2, ZSWIM5P1, CTC-278L1.1, ZNF534, SORCS3, PDE5A, FAM8A3P, RP1-3E10.2, RP11-330H6.5, ZFP1, RP11-54P19.1, MGA, RPIAP1, RP11-60C6.8, PAX5, TRAPPC2P2, ATP5MGP7,
RPS6P7, SENP7, PHOSPHO1, CTD-2132H18.3, USP47, CBFA2T3, SNX6P1, DCAF8L2, SOX5, TBCEL, FAM13B, GPC6, COL5A2, RPL7P29, TMEM35A, GMFBP1, ZNF84, RP11-420H19.2, NTRK3, AC243790.1, HBBP1, RP11-109P14.2, OR51B8P, GRIA1, UBE2WP1,
ALAS2, RP11-82H13.2, RPL7P43, CDK5P1, ICE2P2, WNK3, AC002429.4, PRDX3P3, ST6GALNAC3, TAS2R39, RUFY3, CD19, LEF1, MTND1P2, CADM1, GRIP1, RP11-10F11.2, CDC14A, CACNA1C, MALRD1, GYPA, DGKB, RP11-565H13.3, GPCPD1, RNF146
